Curated Gene Ontology annotations of one organism
Evidence codes: IDA direct assay; IGI genetic interaction; IPI physical interaction; ISS sequence or structural similarity

mitotic spindle pole body organization (biological process, GO:1905047)
- CSA6 (Spindle pole body protein CSA6): involved in, IGI with UniProtKB:A0A1D8PGB8 PMID:35869076

symbiont-mediated cytolysis of host cell (biological process, GO:0001897)
- ECE1 (Extent of cell elongation protein 1): involved in, IDA PMID:35073742

cytoplasm (cellular component, GO:0005737)
- DEF1 (RNA polymerase II degradation factor 1): located in, ISS

endoplasmic reticulum membrane (cellular component, GO:0005789)
- SEC11 (Signal peptidase complex catalytic subunit SEC11): located in, ISS

extracellular region (cellular component, GO:0005576)
- ECE1: located in, ISS

host cell plasma membrane (cellular component, GO:0020002)
- ECE1: located in, IDA PMID:35073742

mitochondrion (cellular component, GO:0005739)
- CCM1 (Mitochondrial 15S rRNA processing factor CCM1): located in, ISS

mitotic spindle pole body (cellular component, GO:0044732)
- CSA6: located in, IDA PMID:35869076

nucleus (cellular component, GO:0005634)
- DEF1: located in, ISS

vacuolar membrane (cellular component, GO:0005774)
- CTRG_02023 (Vacuolar membrane protease): located in, ISS

protein binding (molecular function, GO:0005515)
- CTRG_03389 (Malate synthase): enables, IPI with UniProtKB:P07942 PMID:26438063

signal peptidase activity (molecular function, GO:0009003)
- SEC11: enables, ISS

Organism: Candida tropicalis MYA-3404
